POU4F1 (POU class 4 homeobox 1)
Homo sapiens, ChEA3 tissue library, colon

Content: genes co-expressed with the factor in samples of this tissue

Co-expressed genes (300):
NKAIN4, TUBB2B, PAX3, LBX1, CRYGC, CAMKV, GSX2, PAX7, ZIC3, UNCX, ZIC4, TUBA1A, RP11-216N14.5, SLC32A1, GPR50, GDF3, MEGF10, TRAPPC13P1, CACNG7, PHF21B, SOX3, ROBO3, PLPPR3, CELF3, SCRT1,
HOXC10, PTF1A, SCRT2, IGLON5, MAP6, PDZD4, TMSB15A, FGFBP3, DCX, NKAIN1, IRX1, HES5, TKTL1, FNDC5, TTYH1, SEMA5B, CERS1, STMN4, SYT4, LRRC4B, GPC2, MAGEL2, BTBD17, NHLH1, SLC6A5,
DLL3, SEPTIN3, DPYSL5, VANGL2, GPR173, TAGLN3, CELSR2, APLP1, PTPRZ1, DPYSL4, ADGRA1, PAX6, ZIC1, ELAVL3, CRYGEP, FAM181A, GLDC, CCDC140, IGFBPL1, NSG2, PHYHIPL, KIF5C, SLC7A3, BSN, CNTFR,
CRMP1, CRYGD, TMEM196, CRYGFP, GDAP1L1, SLC17A6, CRB2, SOX1, DCC, KIF1A, CHRNA4, WNT7B, ACTL6B, MAGED4B, GNG3, FABP7, NEUROG2, GAD2, NUDT10, CNTN2, WNT7A, IGF2BP1, TMEM151B, POU3F3, SDK2,
MSI1, RHBDL3, CACNG5, SPSB4, MEX3A, P2RX3, RCOR2, SOX2, HDAC6, TFAP2B, SLITRK1, PLP1, ST8SIA2, POU3F2, CRABP1, ARK2C, NEUROD4, GAP43, ZCCHC12, IGDCC3, ATP1A3, MYT1, PCBP4, NES, MAP2,
SCUBE2, NACAD, ZDHHC22, CCDC184, MGAT5B, GPM6B, HRH3, CENPVL1, RP11-141O19.1, EFNB3, FAM131B, BEX1, CCDC160, NCAM1, NCAN, PJA1, IRX3, PCDH8, RAB6B, STMN2, RFX4, SYT2, MLLT11, DISP3, KIF5A,
FBLL1, FAM219A, NMNAT2, TMEM185AP1, LLGL1, SLIT1, LAMP5, NUDT11, APC2, ARHGAP33, SBK1, NHLH2, RND2, PIANP, ZMYM3, RPL10, FIMP1, SLC1A3, BRSK1, SMIM10L2A, GDF11, INA, ECEL1, CADM4, RTL5,
SALL2, RP11-546B8.6, MAGED1, MAGED4, CELSR3, CTSLP4, SYT11, NEUROG1, LRRN1, GDI1, RGMA, SHISA7, AFF2, CLCN4, NLGN3, PPFIA4, GPC3, STOX2, C6orf118, BRSK2, CACNG4, SYP, GYG2, MAGED2, KIF3C,
IRX5, RIMS4, NRIP3, LRRC55, MSANTD3-TMEFF1, KLHL13, HOXC4, ANOS1, FZD10, ABAT, KRTAP21-1, ASTN1, PAK3, WASF3, ELAVL4, LIN28B, DRD2, RGS8, TUBB4A, ZNF423, XKR7, DNMT3B, RIMS3, ZNF711, KCNC1,
TRIM71, SALL1, TUBB3, CASTOR3P, LL0XNC01-240C2.1, LHX5, TMEM198, FEZ1, TH, SMOC1, PRDM13, CASKIN1, L1CAM, CARMIL3, ATP1B2, MEIS3, CTNND2, COL26A1, C1QL4, FGD1, PRR36, EPHA3, FADS1, EPHB1, SMO,
ENO2, GDF1, B4GALNT4, OR7E101P, HIC2, CSPG5, SYCP2, SC5D, CNIH2, RARB, FGFR3, HOXB1, LRP2, NLGN2, GAREM2, MAPK8IP1, MAPK8IP2, SV2A, OR4A11P, RAB3C, ANKRD6, PCP4L1, PNMA8A, TTBK1, GRIA2,
DNER, PPM1E, NONO, PRSS35, PHC1P1, NAP1L3, PTPRS, AC009336.19, ONECUT1, TUBB, MYCN, SALL4, IFT52, HOXC6, HES6, HS6ST1, CCNB1IP1, GAL3ST3, TLCD3B, MAGEE1, PLAC1, RP11-78F17.3, OCA2, ROBO2, FLRT3
